Cell type: Epithelial cells, Caudal fin
Species: Danio rerio
Database: singleCellBase
Subtypes: Superficial epithelium; Intermediate epithelium; Basal layers epithelium
Papers: Cellular diversity of the regenerating caudal fin
Tissue: Caudal fin

Markers, PMID 32851162 (3):
cdh1, epcam, krt4

Markers, PMID 32851162 (3):
- epcam (epithelial cell adhesion molecule)
- tp63 (tumor protein p63)
- cdh1 (cadherin 1, type 1, E-cadherin (epithelial))

Markers, PMID 32851162 (4):
cdh1, krt1-19e, epcam, tp63
